chromosome, centromeric core domain
Candida albicans SC5314, Gene Ontology annotations

The innermost portion of the centromeric region of a chromosome, encompassing the core region of a chromosome centromere and the proteins that bind to it.

Identifier: GO:0034506
Synonyms: chromosome, centromeric core region
Parent terms: is a chromosomal region; part of chromosome, centromeric region
Child terms with annotated genes: CENP-A containing chromatin (5)
Aspect: cellular component
Evidence codes: IBA biological aspect of ancestor; IEA electronic annotation

Genes annotated directly (1):
- CSM1: is active in, IBA

Genes annotated directly: located in, IEA (4):
BUB1, TOP2, SMC2, MTW1

Further genes annotated to more specific terms (5):
BRN1 CSE4 GLC7 HHT1 HHT21
